Abnormal Neutrophil Physiology MP:0002463
Mus musculus, Enrichr library MGI Mammalian Phenotype Level 4 2024

Set type: genes associated with a phenotype
Resource: http://www.informatics.jax.org/

Genes (101):
Rap1a, Srr, Mpo, Inpp5d, Cd177, Ncf4, C5ar1, Stx11, Btk, Slc37a4, SERPINB1, Fgg, Nos3, Pram1, Siglece, Lbp, Cttn, Lcp1, Csf3r, Nos1, Plac8, Pilra, Plaur, Cyba, Bcl2a1a,
G6pc3, Mir223, Clec12a, Prkcd, Cd14, Csf3, Tax1bp1, Sstr4, Cav1, Itgam, Elane, Pik3cg, Fastk, Gja1, Kmt2e, Tnf, Arhgap15, Sftpd, Git2, Clec7a, Bcr, Myd88, Clec4n, Sell, Pglyrp1,
Nlrx1, Cybb, Cd47, Rab27a, Nfe2l2, Mpp1, Hvcn1, Arhgap25, Asxl1, Rac2, Il1r1, Mmp9, Fam3d, Il6, Cd82, Gnai2, Edil3, Ffar2, Mmp25, Padi4, Stk24, Arhgef1, Selenok, B4galt1, Jdp2,
St6gal1, Clcn3, Syk, Cxcr2, S100a9, Fcgr2b, CCL13, Itgb2, Ltb4r1, Alox5, Cd44, Prtn3, Rasgrp4, Pld2, Ccr1, P2rx4, Pla2g10, Hck, Cxcl5, Itgal, Plau, Cebpe, Ncf1, Hspb1, Entpd1,
Rasgrp2
